Disease: Confusion
Species: Homo sapiens
Database: Rat Genome Database disease ontology annotations
Description: A mental state characterized by bewilderment, emotional disturbance, lack of clear thinking, and perceptual disorientation.
Identifier: DOID:9000348
Synonyms: Bewilderment; Confusional State; Confusional States; Disorientation; Post-Ictal Confusion; Reactive Confusion
Parent terms: is a Neurobehavioral Manifestations
Child terms with annotated genes: subacute delirium (32)
Evidence codes: IAGP association of genotype and phenotype

Genes annotated directly (5):
- AARS2 (alanyl-tRNA synthetase 2, mitochondrial): IAGP from ClinVar PMID:21549344
- CDK13 (cyclin dependent kinase 13): IAGP from ClinVar PMID:25741868
- COL5A1 (collagen type V alpha 1 chain): IAGP from ClinVar PMID:25741868
- SLC25A19 (solute carrier family 25 member 19): IAGP from ClinVar PMID:25741868
- SPG11 (SPG11 vesicle trafficking associated, spatacsin): IAGP from ClinVar PMID:19105190

Further genes annotated to more specific terms (32):
- MAPK1 (mitogen-activated protein kinase 1)
- BDNF (brain derived neurotrophic factor)
- IL1RN (interleukin 1 receptor antagonist)
- CASP3 (caspase 3)
- TLR2 (toll like receptor 2)
- IREB2 (iron responsive element binding protein 2)
- MIR320A (microRNA 320a)
- APP (amyloid beta precursor protein)
- BCL2 (BCL2 apoptosis regulator)
- GDNF (glial cell derived neurotrophic factor)
- BAX (BCL2 associated X, apoptosis regulator)
- IGF1 (insulin like growth factor 1)
- HMGB1 (high mobility group box 1)
- NGF (nerve growth factor)
- HTR1A (5-hydroxytryptamine receptor 1A)
- NR3C1 (nuclear receptor subfamily 3 group C member 1)
- PIK3CB (phosphatidylinositol-4,5-bisphosphate 3-kinase catalytic subunit beta)
- NR3C2 (nuclear receptor subfamily 3 group C member 2)
- AKT1 (AKT serine/threonine kinase 1)
- TPH2 (tryptophan hydroxylase 2)
- AGER (advanced glycosylation end-product specific receptor)
- BACE1 (beta-secretase 1)
- ACHE (acetylcholinesterase (Yt blood group))
- IL1B (interleukin 1 beta)
- TLR4 (toll like receptor 4)
- AGTR1 (angiotensin II receptor type 1)
- IGFBP7 (insulin like growth factor binding protein 7)
- IL6 (interleukin 6)
- MAPK3 (mitogen-activated protein kinase 3)
- CREB1 (cAMP responsive element binding protein 1)
- NTRK2 (neurotrophic receptor tyrosine kinase 2)
- TNF (tumor necrosis factor)
